CBC182 (BICD2)
Homo sapiens, Harmonizome dataset NURSA Protein Complexes

Set type: protein complex
Association: protein-protein complex associations by identification of protein in complex recovered using IP-MS
Measurement: protein complex by immuno-precipitation followed by mass spectrometry

Genes (145):
- ACACA (acetyl-CoA carboxylase alpha)
- ACTC1 (actin alpha cardiac muscle 1)
- AHCTF1 (AT-hook containing transcription factor 1)
- ALYREF (Aly/REF export factor)
- ARHGEF2 (Rho/Rac guanine nucleotide exchange factor 2)
- BLM (BLM RecQ like helicase)
- CALU (calumenin)
- CCT3 (chaperonin containing TCP1 subunit 3)
- CD2BP2 (CD2 cytoplasmic tail binding protein 2)
- CHD8 (chromodomain helicase DNA binding protein 8)
- CLASP1 (cytoplasmic linker associated protein 1)
- CNOT1 (CCR4-NOT transcription complex subunit 1)
- COIL (coilin)
- COPZ1 (coat protein complex I subunit zeta 1)
- CRBN (cereblon)
- CSNK2A1 (casein kinase 2 alpha 1)
- CSNK2B (casein kinase 2 beta)
- DDIT4 (DNA damage inducible transcript 4)
- DDX17 (DEAD-box helicase 17)
- DDX23 (DEAD-box helicase 23)
- DDX3X (DEAD-box helicase 3 X-linked)
- DDX3Y (DEAD-box helicase 3 Y-linked)
- DDX41 (DEAD-box helicase 41)
- DDX46 (DEAD-box helicase 46)
- DDX5 (DEAD-box helicase 5)
- DDX52 (DExD-box helicase 52)
- DDX56 (DEAD-box helicase 56)
- DHX15 (DEAH-box helicase 15)
- DKC1 (dyskerin pseudouridine synthase 1)
- DNAJC4 (DnaJ heat shock protein family (Hsp40) member C4)
- DNM1L (dynamin 1L)
- DSP (desmoplakin)
- ECT2 (epithelial cell transforming 2)
- EEF1A1 (eukaryotic translation elongation factor 1 alpha 1)
- EEF1A2 (eukaryotic translation elongation factor 1 alpha 2)
- EFTUD2 (elongation factor Tu GTP binding domain containing 2)
- EIF2S1 (eukaryotic translation initiation factor 2 subunit alpha)
- EIF2S3 (eukaryotic translation initiation factor 2 subunit gamma)
- EIF5B (eukaryotic translation initiation factor 5B)
- FIP1L1 (factor interacting with PAPOLA and CPSF1)
- FNBP4 (formin binding protein 4)
- FUS (FUS DNA/RNA binding protein)
- GPATCH4 (G-patch domain containing 4 (gene/pseudogene))
- GTF2H1 (general transcription factor IIH subunit 1)
- GTF2H4 (general transcription factor IIH subunit 4)
- GTF2IRD1 (GTF2I repeat domain containing 1)
- GTSE1 (G2 and S-phase expressed 1)
- HLTF (helicase like transcription factor)
- HNRNPA1 (heterogeneous nuclear ribonucleoprotein A1)
- HNRNPA2B1 (heterogeneous nuclear ribonucleoprotein A2/B1)
- HNRNPA3 (heterogeneous nuclear ribonucleoprotein A3)
- HNRNPK (heterogeneous nuclear ribonucleoprotein K)
- HNRNPM (heterogeneous nuclear ribonucleoprotein M)
- HNRNPR (heterogeneous nuclear ribonucleoprotein R)
- HNRNPU (heterogeneous nuclear ribonucleoprotein U)
- HSP90AA1 (heat shock protein 90 alpha family class A member 1)
- HSPA1B (heat shock protein family A (Hsp70) member 1B)
- HSPA5 (heat shock protein family A (Hsp70) member 5)
- HSPA6 (heat shock protein family A (Hsp70) member 6)
- HSPA8 (heat shock protein family A (Hsp70) member 8)
- HSPB1 (heat shock protein family B (small) member 1)
- KIF23 (kinesin family member 23)
- KIFC1 (kinesin family member C1)
- KPNA2 (karyopherin subunit alpha 2)
- LIG3 (DNA ligase 3)
- MATR3 (matrin 3)
- MDC1 (mediator of DNA damage checkpoint 1)
- MKI67 (marker of proliferation Ki-67)
- MTCL1 (microtubule crosslinking factor 1)
- MTCL2 (microtubule crosslinking factor 2)
- NFATC2IP (nuclear factor of activated T cells 2 interacting protein)
- NHP2 (NHP2 ribonucleoprotein)
- NHSL3 (NHS like 3)
- NOL11 (nucleolar protein 11)
- NOLC1 (nucleolar and coiled-body phosphoprotein 1)
- NONO (non-POU domain containing octamer binding)
- NOP56 (NOP56 ribonucleoprotein)
- NOP58 (NOP58 ribonucleoprotein)
- NUMA1 (nuclear mitotic apparatus protein 1)
- PARP1 (poly(ADP-ribose) polymerase 1)
- PCBP1 (poly(rC) binding protein 1)
- PCBP2 (poly(rC) binding protein 2)
- PHF8 (PHD finger protein 8)
- PIAS2 (protein inhibitor of activated STAT 2)
- POLDIP3 (DNA polymerase delta interacting protein 3)
- POLR1A (RNA polymerase I subunit A)
- POLR1B (RNA polymerase I subunit B)
- POLR1C (RNA polymerase I and III subunit C)
- POLR1E (RNA polymerase I subunit E)
- POLR1G (RNA polymerase I subunit G)
- POLR2E (RNA polymerase II, I and III subunit E)
- PRC1 (protein regulator of cytokinesis 1)
- PRKDC (protein kinase, DNA-activated, catalytic subunit)
- PRPF19 (pre-mRNA processing factor 19)
- PRPF40A (pre-mRNA processing factor 40A)
- PRPF6 (pre-mRNA processing factor 6)
- PRPF8 (pre-mRNA processing factor 8)
- PSPC1 (paraspeckle component 1)
- PTBP1 (polypyrimidine tract binding protein 1)
- PUF60 (poly(U) binding splicing factor 60)
- RACGAP1 (Rac GTPase activating protein 1)
- RAVER1 (ribonucleoprotein, PTB binding 1)
- RBBP4 (RB binding protein 4, chromatin remodeling factor)
- RBM25 (RNA binding motif protein 25)
- RBM39 (RNA binding motif protein 39)
- RFC1 (replication factor C subunit 1)
- RFC2 (replication factor C subunit 2)
- RFC3 (replication factor C subunit 3)
- RFC4 (replication factor C subunit 4)
- RFC5 (replication factor C subunit 5)
- RIF1 (replication timing regulatory factor 1)
- RPP38 (ribonuclease P/MRP subunit p38)
- RPRD2 (regulation of nuclear pre-mRNA domain containing 2)
- RPS27A (ribosomal protein S27a)
- RRN3 (RNA polymerase I transcription factor RRN3)
- RSBN1L (round spermatid basic protein 1 like)
- RUVBL1 (RuvB like AAA ATPase 1)
- SART1 (spliceosome associated factor 1, recruiter of U4/U6.U5 tri-snRNP)
- SCAF8 (SR-related CTD associated factor 8)
- SETX (senataxin)
- SF3B3 (splicing factor 3b subunit 3)
- SFPQ (splicing factor proline and glutamine rich)
- SNRNP200 (small nuclear ribonucleoprotein U5 subunit 200)
- SP1 (Sp1 transcription factor)
- SSRP1 (structure specific recognition protein 1)
- SYMPK (symplekin scaffold protein)
- SYNCRIP (synaptotagmin binding cytoplasmic RNA interacting protein)
- TAF15 (TATA-box binding protein associated factor 15)
- TAF6 (TATA-box binding protein associated factor 6)
- TBL1XR1 (TBL1X/Y related 1)
- TBL3 (transducin beta like 3)
- TCOF1 (treacle ribosome biogenesis factor 1)
- TICRR (TOPBP1 interacting checkpoint and replication regulator)
- TOP1 (DNA topoisomerase I)
- TOP2A (DNA topoisomerase II alpha)
- TOP2B (DNA topoisomerase II beta)
- TPI1 (triosephosphate isomerase 1)
- TPX2 (TPX2 microtubule nucleation factor)
- TUBA1B (tubulin alpha 1b)
- TUBA3E (tubulin alpha 3e)
- TUBB (tubulin beta class I)
- TUBB3 (tubulin beta 3 class III)
- UBTF (upstream binding transcription factor)
- USP39 (ubiquitin specific peptidase 39)
- WDR36 (WD repeat domain 36)
